Organism: Homo sapiens
Source: DisGeNET, all sources
Class: Neoplastic Process

Score below 0.1, mostly text-mined (8):
- LMNA (lamin A/C)
- NOS1 (nitric oxide synthase 1)
- NOS2 (nitric oxide synthase 2)
- PGR (progesterone receptor)
- PRLR (prolactin receptor)
- OTUD4 (OTU deubiquitinase 4)
- SCGB3A1 (secretoglobin family 3A member 1)
- SPDYA (speedy/RINGO cell cycle regulator family member A)

Disease: Infiltrating duct and lobular carcinoma
UMLS: C0334384
